positive regulation of peptidase activity (GO:0010952)
Homo sapiens, miEAA, GO Annotations indirect mature

microRNAs (77):
- hsa-let-7a-5p
- hsa-let-7b-5p
- hsa-let-7c-5p
- hsa-let-7d-5p
- hsa-let-7e-5p
- hsa-let-7f-5p
- hsa-let-7g-5p
- hsa-let-7i-5p
- hsa-miR-106b-5p
- hsa-miR-124-3p
- hsa-miR-1247-3p
- hsa-miR-132-3p
- hsa-miR-17-5p
- hsa-miR-1827
- hsa-miR-1908-5p
- hsa-miR-1910-3p
- hsa-miR-20a-5p
- hsa-miR-20b-5p
- hsa-miR-2114-3p
- hsa-miR-219b-3p
- hsa-miR-2276-5p
- hsa-miR-26b-5p
- hsa-miR-27a-3p
- hsa-miR-27b-3p
- hsa-miR-296-3p
- hsa-miR-302a-5p
- hsa-miR-302f
- hsa-miR-30a-5p
- hsa-miR-3123
- hsa-miR-3612
- hsa-miR-3617-3p
- hsa-miR-3622a-3p
- hsa-miR-3622b-3p
- hsa-miR-3672
- hsa-miR-3919
- hsa-miR-3927-3p
- hsa-miR-4257
- hsa-miR-4433a-3p
- hsa-miR-4451
- hsa-miR-4458
- hsa-miR-4469
- hsa-miR-4500
- hsa-miR-4517
- hsa-miR-4649-3p
- hsa-miR-4699-3p
- hsa-miR-4720-3p
- hsa-miR-4768-3p
- hsa-miR-4786-5p
- hsa-miR-4794
- hsa-miR-4804-3p
- hsa-miR-483-3p
- hsa-miR-484
- hsa-miR-519d-3p
- hsa-miR-544b
- hsa-miR-545-3p
- hsa-miR-5583-3p
- hsa-miR-625-5p
- hsa-miR-642a-5p
- hsa-miR-650
- hsa-miR-6511a-5p
- hsa-miR-663a
- hsa-miR-664a-5p
- hsa-miR-6765-3p
- hsa-miR-6771-3p
- hsa-miR-6787-5p
- hsa-miR-6823-3p
- hsa-miR-6831-5p
- hsa-miR-6849-3p
- hsa-miR-6864-3p
- hsa-miR-6892-3p
- hsa-miR-7162-3p
- hsa-miR-769-5p
- hsa-miR-8066
- hsa-miR-889-3p
- hsa-miR-92a-3p
- hsa-miR-93-5p
- hsa-miR-98-5p
